Curated Gene Ontology annotations of one organism
Evidence codes: EXP inferred from experiment

extracellular region (cellular component, GO:0005576)
- P0C8B9 (Scolopendra 4767.06 Da toxin): located in, EXP PMID:17320133
- P0C8D8 (Scolopendra 20466.84 Da toxin): located in, EXP PMID:17320133
- P0C8C6 (Scolopendra 5924.74 Da toxin): located in, EXP PMID:17320133
- P0C8D3 (Scolopendra 10564.33 Da toxin): located in, EXP PMID:17320133
- P0C8C2 (Scolopendra 5848.48 Da toxin): located in, EXP PMID:17320133
- P0C8C8 (Scolopendra 6940.74 Da toxin): located in, EXP PMID:17320133
- P0C8B7 (Scolopendra 4610.56 Da toxin): located in, EXP PMID:17320133
- P0C8D6 (Scolopendra 20385.85 Da toxin): located in, EXP PMID:17320133
- P0C8D1 (Scolopendra 7997.01 Da toxin): located in, EXP PMID:17320133
- P0C8D2 (Scolopendra 8011.73 Da toxin): located in, EXP PMID:17320133
- P0C8D7 (Scolopendra 20417.15 Da toxin): located in, EXP PMID:17320133
- P0C8C4 (Scolopendra 5885.28 Da toxin): located in, EXP PMID:17320133

Organism: Scolopendra viridicornis nigra
